# positive regulation of kinase activity (GO:0033674)

Organism: Rattus norvegicus
Source: miEAA, GO Annotations indirect mature

microRNAs (5):
- rno-miR-214-3p
- rno-miR-320-3p
- rno-miR-34a-3p
- rno-miR-34a-5p
- rno-miR-378a-3p
